Organism: Homo sapiens
Source: Gene Ontology annotations
Aspect: biological process
Evidence codes: IEA electronic annotation; ISS sequence or structural similarity

Genes annotated directly (3):
- DAB1 (DAB adaptor protein 1): involved in, IEA
- LHX1 (LIM homeobox 1): involved in, ISS; IEA
- RELN (reelin): involved in, IEA

GO term: lateral motor column neuron migration
The orderly movement of a lateral motor column neuron from one site to another. A lateral motor column neuron is a motor neuron that is generated only on limb levels and send axons into the limb mesenchyme.
Identifier: GO:0097477
Parent terms: is a spinal cord motor neuron migration
